Organism: Mus musculus
Source: miEAA, GO Annotations indirect mature

microRNAs (2):
- mmu-miR-3062-5p
- mmu-miR-301b-3p

microRNA set: sclerotome development (GO:0061056)
